SUMO3
Homo sapiens, miEAA, NPInter mature

microRNAs (49):
- hsa-miR-495-3p
- hsa-miR-143-3p
- hsa-miR-181c-3p
- hsa-miR-409-3p
- hsa-miR-1915-3p
- hsa-miR-181a-3p
- hsa-miR-615-3p
- hsa-miR-136-3p
- hsa-miR-1260a
- hsa-miR-765
- hsa-miR-205-3p
- hsa-miR-616-3p
- hsa-miR-2052
- hsa-miR-3120-3p
- hsa-miR-545-3p
- hsa-miR-21-3p
- hsa-miR-498-5p
- hsa-miR-181b-5p
- hsa-miR-3065-3p
- hsa-miR-4270
- hsa-miR-4260
- hsa-miR-193b-3p
- hsa-miR-3126-3p
- hsa-miR-4311
- hsa-miR-134-5p
- hsa-miR-4304
- hsa-miR-641
- hsa-miR-4325
- hsa-miR-3170
- hsa-miR-16-2-3p
- hsa-miR-1260b
- hsa-miR-3118
- hsa-miR-1226-3p
- hsa-miR-33a-3p
- hsa-miR-943
- hsa-miR-3162-5p
- hsa-miR-449b-3p
- hsa-miR-1909-3p
- hsa-miR-3125
- hsa-miR-543
- hsa-miR-125a-3p
- hsa-miR-4770
- hsa-miR-125b-1-3p
- hsa-miR-195-3p
- hsa-miR-1257
- hsa-miR-4262
- hsa-miR-181d-5p
- hsa-miR-6088
- hsa-miR-10b-3p
